Drugs and their targets in the Therapeutic Target Database (DSigDB)
Organism: Homo sapiens

4-Hydroxy-2-butanone: inhibitor of FKBP1A
CHEMBL410408: inhibitor of FLT1
c[YYDEKLEE]-NH2: inhibitor of FLT1
CHEMBL1082940: inhibitor of FLT1
CHEMBL389147: inhibitor of FLT1
N3-GHQMFYYPra-NH2: inhibitor of FLT1
LYCOGARUBIN B: inhibitor of FLT1
Sorafenib: multitarget of FLT1, BRAF, RET; inhibitor of FLT1, BRAF, RET; drug s of FLT1, BRAF, RET
CHEMBL204220: inhibitor of FLT1, KDR
CHEMBL380316: inhibitor of FLT1, KDR
CHEMBL202998: inhibitor of FLT1, KDR
CHEMBL370586: inhibitor of FLT1, KDR
Tivozanib: drug s of FLT1, KDR
CHEMBL210622: inhibitor of FLT3
su5614: agonist of DRD3; inhibitor of FLT3, RET; drug s of FLT3
Tandutinib: inhibitor of FLT3, CSF1R, CSF3R; drug s of FLT3
CHEMBL223185: inhibitor of FLT3
Quizartinib: drug s of FLT3
Staurosporine, N-Benzoyl: inhibitor of FLT3, CSF1R, CSF3R
2-Anilino-5-aryloxazole 12: inhibitor of FLT4, FLT1, KDR
CHEMBL181855: inhibitor of FLT4, FLT1, KDR
GW632046X: inhibitor of FLT4, FLT1, KDR
CHEMBL365275: inhibitor of FLT4, FLT1, KDR
GW572399X: inhibitor of FLT4, FLT1, KDR
GW577921A: inhibitor of FLT4, FLT1, KDR
CHEMBL436085: inhibitor of FLT4, FLT1, KDR
CHEMBL186746: inhibitor of FLT4, FLT1, KDR
CHEMBL189826: inhibitor of FLT4, FLT1, KDR
CHEMBL187769: inhibitor of FLT4, FLT1, KDR
2-Oxazolamine, N,5-diphenyl-: inhibitor of FLT4, FLT1, KDR
3-[(5-phenyl-1,3-oxazol-2-yl)amino]benzonitrile: inhibitor of FLT4, FLT1, KDR
CB-676475: inhibitor of FLT4, FLT1, KDR
2-[(5-phenyl-1,3-oxazol-2-yl)amino]benzonitrile: inhibitor of FLT4, FLT1, KDR
pyrazolo[1,5-a]pyrimidine 1a: inhibitor of FLT4, FLT1, KDR
CHEMBL359783: inhibitor of FLT4, FLT1, KDR
BMS-214662: inhibitor of FNTA, CH17-360D5.1, FNTB; drug s of FNTA, CH17-360D5.1
Tipifarnib: inhibitor of FNTA, CH17-360D5.1; drug s of FNTA, CH17-360D5.1
AZD3409: inhibitor of FNTA, CH17-360D5.1; drug s of FNTA, CH17-360D5.1
LNK 754: inhibitor of FNTA, CH17-360D5.1; drug s of FNTA, CH17-360D5.1
Lonafarnib: inhibitor of FNTA, CH17-360D5.1; drug s of FNTA, CH17-360D5.1
